# regulation of blood pressure

Organism: Mus musculus
Source: Gene Ontology annotations
Aspect: biological process
Evidence codes: IBA biological aspect of ancestor; IDA direct assay; IEA electronic annotation; IGI genetic interaction; IMP mutant phenotype; ISO sequence orthology; NAS non-traceable author statement

Any process that modulates the force with which blood travels through the circulatory system. The process is controlled by a balance of processes that increase pressure and decrease pressure.

Genes annotated directly (65):
- Comt (catechol-O-methyltransferase): acts upstream of or within, IMP PMID:19770404; IGI with Pgf PMID:30179860; IMP PMID:30237900
- Scnn1g (sodium channel, nonvoltage-gated 1 gamma): involved in, NAS PMID:24419567
- Mir1954 (microRNA 1954): involved in, IDA PMID:31640463
- Stk39 (serine/threonine kinase 39): acts upstream of or within, IMP PMID:21907141
- Pomc (pro-opiomelanocortin-alpha): acts upstream of or within, IGI with Atp1a1 PMID:16243970; IGI with Atp1a2 PMID:16243970
- Myh6 (myosin, heavy polypeptide 6, cardiac muscle, alpha): acts upstream of or within, IMP PMID:8878443
- Agtr1a (angiotensin II receptor, type 1a): involved in, IMP (occurs in smooth muscle cell) PMID:26531127; IBA
- Umod (uromodulin): acts upstream of or within, IMP PMID:29357410
- Kcnj8 (potassium inwardly-rectifying channel, subfamily J, member 8): acts upstream of or within, IMP PMID:24914196; IMP PMID:30089727; IGI with Abcc9 PMID:31821173
- Edn1 (endothelin 1): acts upstream of or within, IMP PMID:10626068; IMP PMID:15314687; IMP PMID:8152482 | involved in, IMP PMID:16868309; IMP PMID:20516397; ISO; IEA
- Adra1d (adrenergic receptor, alpha 1d): involved in, IMP (occurs in smooth muscle cell) PMID:26531127
- Atp2b1 (ATPase, Ca++ transporting, plasma membrane 1): involved in, IMP PMID:22311909; IMP PMID:24805951
- Ramp2 (receptor (calcitonin) activity modifying protein 2): involved in, IMP PMID:18097473
- Nppa (natriuretic peptide type A): involved in, IMP PMID:22437503; IEA; ISO
- Ednra (endothelin receptor type A): involved in, IGI with Ednrb PMID:16399858; IMP PMID:16399858; IGI with Ednrb PMID:18784261; IGI with Ednra PMID:18784261; 2 more
- Ext1 (exostosin glycosyltransferase 1): acts upstream of or within, IGI with Ext2 PMID:31365577
- Ostn (osteocrin): acts upstream of or within, ISO
- Ptgs1 (prostaglandin-endoperoxide synthase 1): acts upstream of or within, IMP PMID:12093889
- Ace (angiotensin I converting enzyme): involved in, IDA PMID:11303049; IMP PMID:11723129; IMP PMID:12777443; IMP PMID:14757757; 1 more
- Uts2 (urotensin 2): involved in, IEA; IBA
- Uts2b (urotensin 2B): involved in, IEA; IBA; ISO
- Scnn1a (sodium channel, nonvoltage-gated 1 alpha): involved in, NAS PMID:24419567
- Adra1b (adrenergic receptor, alpha 1b): involved in, IMP (occurs in smooth muscle cell) PMID:26531127
- Adra1a (adrenergic receptor, alpha 1a): involved in, IMP (occurs in smooth muscle cell) PMID:26531127
- Abcc9 (ATP-binding cassette, sub-family C member 9): acts upstream of or within, IMP PMID:19675276; IMP PMID:30089727; IGI with Kcnj8 PMID:31821173
- Kcnq1 (potassium voltage-gated channel, subfamily Q, member 1): involved in, IMP PMID:17660684
- Uts2r (urotensin 2 receptor): involved in, IEA
- Ednrb (endothelin receptor type B): acts upstream of or within, IMP PMID:10626068 | involved in, IGI with Ednra PMID:16399858; IMP PMID:16399858; IMP PMID:16868309; IGI with Ednrb PMID:18784261; 3 more
- Pgf (placental growth factor): acts upstream of or within, IGI with Comt PMID:30179860; IMP PMID:30179860
- Apela (apelin receptor early endogenous ligand): acts upstream of or within, IMP PMID:32829380
- Avpr1b (arginine vasopressin receptor 1B): involved in, IMP (occurs in smooth muscle cell) PMID:26531127
- Cacna1b (calcium channel, voltage-dependent, N type, alpha 1B subunit): acts upstream of or within, IMP PMID:11296258
- Fam3a (FAM3 metabolism regulating signaling molecule A): acts upstream of or within, IMP (happens during response to angiotensin) PMID:32279581
- Atp1a1 (ATPase, Na+/K+ transporting, alpha 1 polypeptide): acts upstream of or within, IGI with Pomc PMID:16243970
- Atp1a2 (ATPase, Na+/K+ transporting, alpha 2 polypeptide): acts upstream of or within, IGI with Pomc PMID:16243970
- Lnpep (leucyl/cystinyl aminopeptidase): involved in, IBA
- Acta2 (actin alpha 2, smooth muscle, aorta): acts upstream of or within, IMP PMID:11053242
- Wnk1 (WNK lysine deficient protein kinase 1): involved in, IMP PMID:25113964
- Gch1 (GTP cyclohydrolase 1): acts upstream of or within, IMP PMID:15824199 | involved in, IEA; ISO
- Cacna1c (calcium channel, voltage-dependent, L type, alpha 1C subunit): acts upstream of or within, IMP PMID:14609949
- Corin (corin, serine peptidase): involved in, IMP PMID:22418978; IEA; ISO
- Gucy1a1 (guanylate cyclase 1, soluble, alpha 1): acts upstream of or within, IMP PMID:16614755
- Ext2 (exostosin glycosyltransferase 2): acts upstream of or within, IGI with Ext1 PMID:31365577
- Npr3 (natriuretic peptide receptor 3): acts upstream of or within, ISO | involved in, IMP PMID:10377427; ISO; IEA
- Scnn1b (sodium channel, nonvoltage-gated 1 beta): involved in, NAS PMID:24419567
- Gna11 (guanine nucleotide binding protein, alpha 11): involved in, IGI with Gnaq (occurs in smooth muscle cell) PMID:26531127
- Gnaq (guanine nucleotide binding protein, alpha q polypeptide): involved in, IGI with Gna11 (occurs in smooth muscle cell) PMID:26531127
- Dll1 (delta like canonical Notch ligand 1): involved in, IMP PMID:19562077
- Agtr1b (angiotensin II receptor, type 1b): involved in, IMP (occurs in smooth muscle cell) PMID:26531127; IBA
- Emilin1 (elastin microfibril interfacer 1): involved in, IDA PMID:22814752
- Avpr1a (arginine vasopressin receptor 1A): involved in, IMP (occurs in smooth muscle cell) PMID:26531127
- Npy (neuropeptide Y): acts upstream of or within, IDA PMID:9623984
- Npy1r (neuropeptide Y receptor Y1): acts upstream of or within, IMP PMID:9623984
- Ren1 (renin 1 structural): acts upstream of or within positive effect, IDA PMID:27754863 | involved in, ISO; IEA
- Sod1 (superoxide dismutase 1, soluble): acts upstream of or within, IMP PMID:12433839
- Ccdc93 (coiled-coil domain containing 93): acts upstream of or within, IMP PMID:39250516
- Wnk4 (WNK lysine deficient protein kinase 4): involved in, IMP PMID:16964266; IMP PMID:17360470; IMP PMID:17488636; IMP PMID:19633012
- Arhgef12 (Rho guanine nucleotide exchange factor 12): involved in, IMP (occurs in smooth muscle cell) PMID:26531127
- Gna12 (guanine nucleotide binding protein, alpha 12): involved in, IGI with Gna13 (occurs in smooth muscle cell) PMID:26531127; IEA
- Agtrap (angiotensin II, type I receptor-associated protein): acts upstream of or within, IMP PMID:10425188 | involved in, IBA
- Gna13 (guanine nucleotide binding protein, alpha 13): involved in, IGI with Gna12 (occurs in smooth muscle cell) PMID:26531127; IEA
- Sod2 (superoxide dismutase 2, mitochondrial): acts upstream of or within, IMP PMID:17023572
- Npr1 (natriuretic peptide receptor 1): involved in, IDA PMID:12727932; ISO
- Agt (angiotensinogen): acts upstream of or within, IMP PMID:9557921 | involved in, ISO
- Ptgs2 (prostaglandin-endoperoxide synthase 2): acts upstream of or within, IMP PMID:12093889

Genes annotated directly: involved in, ISO; IEA (5):
Lep, Mc3r, P2rx1, Ren2, Tacr1

Genes annotated directly: involved in, ISO (10):
Aoc3, C3ar1, Cyp4f15, Ece1, Hmox1, Nisch, Nos2, P2rx4, Pparg, Tac1

Genes annotated directly: involved in, IEA; ISO (4):
Col1a2, Drd5, Acvrl1, Lrp5

Shown not to apply (3):
- Calca (calcitonin/calcitonin-related polypeptide, alpha)
- Ednra : acts upstream of or within, IMP PMID:15928212
- Npr1 : acts upstream of or within, IMP PMID:11997476

Complexes and other annotated entities (3):
- EMILIN-1 complex: involved in, IDA PMID:22814752
- ANPR-A receptor complex: involved in, IDA PMID:12727932
- Amiloride-sensitive sodium channel complex, alpha-beta-gamma: involved in, NAS PMID:24419567

Further genes annotated to more specific terms (152):
Abat, Ace2, Ace3, Adamts16, Adh5, Adipoq, Adm, Adm2, Adora1, Adra2b, Adrb1, Adrb2, Adrb3, Agtr2, Ahr, Anpep, Apln, Ar, Arhgap42, Asic2, Atp5pf, Atp6ap2, Avp, Avpr2, Bbs4,
Bdkrb1, Bdkrb2, Bmpr2, Calca, Camk2n1, Cartpt, Cd36, Chrm3, Chrna7, Cnr1, Cpa3, Crh, Crhr2, Cyba, Cyp11b2, Cyp2j5, Ddah1, Drd2, Drd3, Edn2, Edn3, Egfbp2, Eng, Enpep, Ephx2,
F11r, F2r, F2rl1, Ffar3, Fshr, G6pdx, Gja5, Glp1r, Gnas, Gpr37l1, Grip2, Gsk3a, Guca2b, Hrh3, Hsd11b2, Id2, Ier3, Kcnk3, Kcnk6, Kcnn4, Kdr, Kl, Klk1, Klk1b1, Klk1b11,
Klk1b16, Klk1b21, Klk1b22, Klk1b24, Klk1b26, Klk1b27, Klk1b3, Klk1b4, Klk1b5, Klk1b8, Klk1b9, Lvrn, Manf, Mas1, Mcpt4, Mecp2, Mkks, Mme, Mrgprd, Nampt, Nav2, Ncald, Ncf2, Ndst2, Nedd4l,
Nkx2-1, Nmu, Nos1, Nos3, Nox1, Npff, Nppb, Nr2f2, Nr3c2, Ntsr1, Oprl1, Or51e2, Oxt, Oxtr, P2rx2, Pde1c, Piezo2, Pik3r1, Plcb3, Pmch, Postn, Ppara, Prcp, Prep, Ptafr,
Ptpn1, Qrfp, Rarres2, Rasl10b, Rhoa, Rnpep, Rps6ka2, Rrad, Scpep1, Serpinf2, Slc2a5, Slc4a5, Smad3, Smtn, Snx5, Spx, Sucnr1, Tac2, Tac4, Tacr3, Tbxa2r, Tnf, Tnni3, Tpm1, Trpv1,
Ucn, Vegfc

Identifier: GO:0008217
Synonyms: blood pressure regulation
Parent terms: is a regulation of biological quality; part of blood circulation
Child terms with annotated genes: regulation of systemic arterial blood pressure (134); regulation of lung blood pressure (4); negative regulation of blood pressure (69); positive regulation of blood pressure (59)
